TGFBR2 (transforming growth factor beta receptor 2)
Homo sapiens, KEA3, Cheng.PPI library

Content: binding partners compiled by Cheng and colleagues

Interacting proteins (47):
- TGFBR3 (transforming growth factor beta receptor 3)
- PIK3R1 (phosphoinositide-3-kinase regulatory subunit 1)
- ACVRL1 (activin A receptor like type 1)
- STRAP (serine/threonine kinase receptor associated protein)
- HSP90AA1 (heat shock protein 90 alpha family class A member 1)
- FSTL1 (follistatin like 1)
- CTNNB1 (catenin beta 1)
- GOPC (golgi associated PDZ and coiled-coil motif containing)
- TGFB2 (transforming growth factor beta 2)
- CD44 (CD44 molecule (IN blood group))
- TGFB1 (transforming growth factor beta 1)
- ZFYVE9 (zinc finger FYVE-type containing 9)
- AP2B1 (adaptor related protein complex 2 subunit beta 1)
- SMURF2 (SMAD specific E3 ubiquitin protein ligase 2)
- DAB2 (DAB adaptor protein 2)
- TGFB1I1 (transforming growth factor beta 1 induced transcript 1)
- SMAD4 (SMAD family member 4)
- TRAP1 (TNF receptor associated protein 1)
- DAXX (death domain associated protein)
- TSSK1B (testis specific serine kinase 1B)
- SMURF1 (SMAD specific E3 ubiquitin protein ligase 1)
- PIK3R2 (phosphoinositide-3-kinase regulatory subunit 2)
- RCVRN (recoverin)
- PDGFRA (platelet derived growth factor receptor alpha)
- TGFBRAP1 (transforming growth factor beta receptor associated protein 1)
- EIF3I (eukaryotic translation initiation factor 3 subunit I)
- PML (PML nuclear body scaffold)
- SHC1 (SHC adaptor protein 1)
- TGFB3 (transforming growth factor beta 3)
- ENG (endoglin)
- KCNK18 (potassium two pore domain channel subfamily K member 18)
- CCNB1 (cyclin B1)
- SCUBE3 (signal peptide, CUB domain and EGF like domain containing 3)
- SMAD3 (SMAD family member 3)
- ARHGEF7 (Rho guanine nucleotide exchange factor 7)
- CDK1 (cyclin dependent kinase 1)
- FTL (ferritin light chain)
- CLU (clusterin)
- OSR1 (odd-skipped related transcription factor 1)
- CCNB2 (cyclin B2)
- TGFBR1 (transforming growth factor beta receptor 1)
- ARHGEF6 (Rac/Cdc42 guanine nucleotide exchange factor 6)
- DYNLT4 (dynein light chain Tctex-type 4)
- SMAD7 (SMAD family member 7)
- PAK1 (p21 (RAC1) activated kinase 1)
- SNX6 (sorting nexin 6)
- TRAF6 (TNF receptor associated factor 6)
